Organism: Homo sapiens
Source: ScType database
Tissue: Spleen

Expressed markers (15):
AC018730.1 ATP1A3 CAMK2N2 CLVS2 CPLX2 CTD-3193O13.9 EBF3 FBXL16 GABRG2 HRK IFI27L2 PET117 RP11-384O8.1 TMEM119 TRH

Cell type: STC2_TLX1 positive cells, Spleen
